microRNA set: laminin-1 complex (GO:0005606)
Species: Mus musculus
Database: miEAA, GO Annotations indirect mature

microRNAs (3):
mmu-miR-124-3p, mmu-miR-1949, mmu-miR-541-5p
